Organism: Schizosaccharomyces pombe
Source: PomBase single-locus phenotype annotations

Genes whose perturbation gives this phenotype (1):
- tgs1 (RNA methyltransferase Tgs1): tgs1delta (deletion, transcript expression level) PMID:42420319

Phenotype: FYPO:0010098
Identifier: FYPO:0010098
